Organism: Mus musculus
Source: Alliance of Genome Resources curated wild-type expression
Aspect: anatomical structure

Genes expressed here (50):
- Zfp24 (zinc finger protein 24): (TS15, RNA in situ) PMID:18096443
- Hnrnpu (heterogeneous nuclear ribonucleoprotein U): (TS15, RNA in situ) PMID:14613977
- Msx1 (msh homeobox 1): (TS15, RNA in situ) PMID:2565278
- Zfp462 (zinc finger protein 462): (TS15, RNA in situ) PMID:17353115
- Zeb1 (zinc finger E-box binding homeobox 1): (TS15, RNA in situ) PMID:9389660
- Fgf10 (fibroblast growth factor 10): (TS15, RNA in situ) PMID:21098569
- Strap (serine/threonine kinase receptor associated protein): (TS15, RNA in situ) PMID:33230114
- Rnu4atac: (TS15, RNA in situ) PMID:25492806
- Irx3 (Iroquois related homeobox 3): (TS15, RNA in situ) PMID:10704856
- Rnu12 (RNA U12, small nuclear): (TS15, RNA in situ) PMID:25492806
- Kirrel1 (kirre like nephrin family adhesion molecule 1): (TS15, RNA in situ) PMID:22205279
- Mir3099 (microRNA 3099): (TS15, RNA in situ) PMID:21466694
- Mapk1 (mitogen-activated protein kinase 1): (TS15, immunohistochemistry) PMID:12925581
- Apcdd1 (adenomatosis polyposis coli down-regulated 1): (TS15, RNA in situ) PMID:15465500
- Rnu11 (U11 small nuclear RNA): (TS15, RNA in situ) PMID:25492806
- P2rx3 (purinergic receptor P2X, ligand-gated ion channel, 3): (TS15, immunohistochemistry) PMID:12351197
- Isl1 (ISL1 transcription factor, LIM/homeodomain): (TS15, RNA in situ) PMID:29197504; (TS15, immunohistochemistry) PMID:29197504
- Prrx1 (paired related homeobox 1): (TS15, RNA in situ) PMID:7577675
- Ipmk (inositol polyphosphate multikinase): (TS15, RNA in situ) PMID:15939867
- Lhx2 (LIM homeobox protein 2): (TS15, RNA in situ) PMID:18577233; (TS15, RNA in situ) PMID:10518547
- P3h3 (prolyl 3-hydroxylase 3): (TS15, RNA in situ) PMID:18798549
- Rnu6atac: (TS15, RNA in situ) PMID:25492806
- Igdcc3 (immunoglobulin superfamily, DCC subclass, member 3): (TS15, knock-in reporter) PMID:11486040
- Prrx2 (paired related homeobox 2): (TS15, RNA in situ) PMID:7577675
- Tmem119 (transmembrane protein 119): (TS15, RNA in situ) PMID:20025746
- Smarcb1 (SWI/SNF related BAF chromatin remodeling complex subunit B1): (TS15, RNA in situ) PMID:11095756
- Trp63 (transformation related protein 63): (TS15, RT-PCR) PMID:26690418
- Hoxc10 (homeobox C10): (TS15, RNA in situ) PMID:18077221
- Tenm3 (teneurin transmembrane protein 3): (TS15, RNA in situ) PMID:12915301
- Pdlim7 (PDZ and LIM domain 7): (TS15, knock-in reporter) PMID:24278323
- Trim28 (tripartite motif-containing 28): (TS15, RNA in situ) PMID:14613977
- Hoxb6 (homeobox B6): (TS15, RNA in situ) PMID:8770553
- Irx5 (Iroquois homeobox 5): (TS15, RNA in situ) PMID:10704856
- Sufu (SUFU negative regulator of hedgehog signaling): (TS15, RNA in situ) PMID:11557033
- Gata6 (GATA binding protein 6): (TS15, immunohistochemistry) PMID:29197504; (TS15, RNA in situ) PMID:29197504
- Perp (PERP, TP53 apoptosis effector): (TS15, RNA in situ) PMID:15797384
- Mtdh (metadherin): (TS15, immunohistochemistry) PMID:20736086
- Tfap2c (transcription factor AP-2, gamma): (TS15, RNA in situ) PMID:8808408
- Tbx4 (T-box 4): (TS15, RNA in situ) PMID:18077221; (TS15, RNA in situ) PMID:21360789; 4 more
- Fgf8 (fibroblast growth factor 8): (TS15, RNA in situ) PMID:7583127; (TS15, RNA in situ) PMID:21098569
- Zmiz2 (zinc finger, MIZ-type containing 2): (TS15, RNA in situ) PMID:18053775
- Pitx1 (paired-like homeodomain transcription factor 1): (TS15, RNA in situ) PMID:22071103; (TS15, RNA in situ) PMID:8755540; 2 more
- Lztr1 (leucine-zipper-like transcriptional regulator, 1): (TS15, RNA in situ) PMID:14613977
- Mapk3 (mitogen-activated protein kinase 3): (TS15, immunohistochemistry) PMID:12925581
- Cep164 (centrosomal protein 164): (TS15, knock-in reporter) PMID:31990917
- Lin28a (lin-28 homolog A): (TS15, RNA in situ) PMID:18077221
- Lhx9 (LIM homeobox protein 9): (TS15, RNA in situ) PMID:18577233
- Pitx2 (paired-like homeodomain transcription factor 2): (TS15, immunohistochemistry) PMID:10822271
- Frzb (frizzled-related protein): (TS15, RNA in situ) PMID:9671940; (TS15, RNA in situ) PMID:9178261
- Lix1 (limb and CNS expressed 1): (TS15, RNA in situ) PMID:12638132

Further genes annotated to more specific terms (28):
Hs6st3, Ptch1, Hand1, Alx3, Kremen1, Lmx1b, Sf3b4, Wif1, Tead3, En1, Hs6st2, Alx4, Alx1, Glis1, Hoxd8, Bmp4, Sp6, Msx2, Dgcr2, Dusp9, Daam1, Ptprv, Gja1, Hgf, Wnt7a,
Cd44, Dusp6, Zim1

Structure: hindlimb ridge
Identifier: EMAPA:16593
Parent terms: is a limb primordium
Child terms with annotated genes: hindlimb ridge ectoderm (17); hindlimb ridge mesenchyme (26)
